Organism: Homo sapiens
Source: Harmonizome dataset GeneRIF Biological Term Annotations
Set type: biological term
Association: gene-biological term associations from literature-supported statements describing functions of genes
Measurement: association by literature curation

Genes (102):
- FADD (Fas associated via death domain)
- FPR1 (formyl peptide receptor 1)
- RAC1 (Rac family small GTPase 1)
- SRPX2 (sushi repeat containing protein X-linked 2)
- IGF2R (insulin like growth factor 2 receptor)
- JAK1 (Janus kinase 1)
- CDKN1B (cyclin dependent kinase inhibitor 1B)
- F7 (coagulation factor VII)
- KLK4 (kallikrein related peptidase 4)
- TERF2 (telomeric repeat binding factor 2)
- CRK (CRK proto-oncogene, adaptor protein)
- MAPK8 (mitogen-activated protein kinase 8)
- HAX1 (HCLS1 associated protein X-1)
- MMP9 (matrix metallopeptidase 9)
- BSG (basigin (Ok blood group))
- ANXA2 (annexin A2)
- KLF4 (KLF transcription factor 4)
- MST1R (macrophage stimulating 1 receptor)
- PDCD4 (programmed cell death 4)
- CHEK2 (checkpoint kinase 2)
- TFAP2A (transcription factor AP-2 alpha)
- NFKB1 (nuclear factor kappa B subunit 1)
- LAMC2 (laminin subunit gamma 2)
- SMPD3 (sphingomyelin phosphodiesterase 3)
- IL33 (interleukin 33)
- LRP1B (LDL receptor related protein 1B)
- SPRY1 (sprouty RTK signaling antagonist 1)
- ERBB2 (erb-b2 receptor tyrosine kinase 2)
- ITGB1 (integrin subunit beta 1)
- ITGB2 (integrin subunit beta 2)
- ITGAM (integrin subunit alpha M)
- CEACAM1 (CEA cell adhesion molecule 1)
- CD40LG (CD40 ligand)
- MBL2 (mannose binding lectin 2)
- FPR3 (formyl peptide receptor 3)
- TJP2 (tight junction protein 2)
- ITGA6 (integrin subunit alpha 6)
- PLAU (plasminogen activator, urokinase)
- MIR10B (microRNA 10b)
- MAP2K2 (mitogen-activated protein kinase kinase 2)
- FAP (fibroblast activation protein alpha)
- CAMP (cathelicidin antimicrobial peptide)
- SP3 (Sp3 transcription factor)
- TIMP1 (TIMP metallopeptidase inhibitor 1)
- F3 (coagulation factor III, tissue factor)
- VTN (vitronectin)
- DOCK1 (dedicator of cytokinesis 1)
- KNG1 (kininogen 1)
- SPINT2 (serine peptidase inhibitor, Kunitz type 2)
- RIPK1 (receptor interacting serine/threonine kinase 1)
- PRDX6 (peroxiredoxin 6)
- CASP9 (caspase 9)
- PTGS2 (prostaglandin-endoperoxide synthase 2)
- F12 (coagulation factor XII)
- SRC (SRC proto-oncogene, non-receptor tyrosine kinase)
- CTSB (cathepsin B)
- MAPK1 (mitogen-activated protein kinase 1)
- FLT1 (fms related receptor tyrosine kinase 1)
- PLAUR (plasminogen activator, urokinase receptor)
- EGFR (epidermal growth factor receptor)
- BCAR1 (BCAR1 scaffold protein, Cas family member)
- SP1 (Sp1 transcription factor)
- ITGB3 (integrin subunit beta 3)
- MST1 (macrophage stimulating 1)
- XIAP (X-linked inhibitor of apoptosis)
- CAV1 (caveolin 1)
- FN1 (fibronectin 1)
- HOXD10 (homeobox D10)
- PGK1 (phosphoglycerate kinase 1)
- BIRC5 (baculoviral IAP repeat containing 5)
- HIF1A (hypoxia inducible factor 1 subunit alpha)
- MAPK14 (mitogen-activated protein kinase 14)
- STAT3 (signal transducer and activator of transcription 3)
- EGF (epidermal growth factor)
- ST2 (suppression of tumorigenicity 2)
- SERPINB5 (serpin family B member 5)
- ANG (angiogenin)
- LGALS3 (galectin 3)
- RHOB (ras homolog family member B)
- ELAVL1 (ELAV like RNA binding protein 1)
- ERBB3 (erb-b2 receptor tyrosine kinase 3)
- ITGAV (integrin subunit alpha V)
- ITGA5 (integrin subunit alpha 5)
- VNN2 (vanin 2)
- LRP1 (LDL receptor related protein 1)
- PLG (plasminogen)
- TP53 (tumor protein p53)
- PTPN11 (protein tyrosine phosphatase non-receptor type 11)
- KDR (kinase insert domain receptor)
- JUN (Jun proto-oncogene, AP-1 transcription factor subunit)
- VCAM1 (vascular cell adhesion molecule 1)
- BCL2 (BCL2 apoptosis regulator)
- RPS6KB1 (ribosomal protein S6 kinase B1)
- HNRNPC (heterogeneous nuclear ribonucleoprotein C)
- MYOCD (myocardin)
- BCL2L1 (BCL2 like 1)
- HGF (hepatocyte growth factor)
- SORL1 (sortilin related receptor 1)
- MAPK3 (mitogen-activated protein kinase 3)
- MMP14 (matrix metallopeptidase 14)
- SERPINE1 (serpin family E member 1)
- CXCR4 (C-X-C motif chemokine receptor 4)

Gene set: upar
Combining with the urokinase plasminogen activator to initiate a change in cell activity. (Gene Ontology, GO_0030377)
